Organism: Homo sapiens
Source: UniBind robust binding sites
Method: ChIP-seq peaks with a well-placed motif match, within 1000 bases of a transcription start site; from most of the collection's experiments

Genes with a site, most supported first (889):
GNB1, GNB1-DT, TMEM201, UBE4B, KIF1B, MAD2L2, DRAXIN, DHRS3, AC254633.1, ENSG00000288927, TMEM51, TMEM51-AS1, UBR4, EMC1-AS1, LINC02596, LINC00339, LINC01635, ENSG00000289694, GRHL3, LINC02800, ENSG00000232298, NCMAP, ENSG00000264443, PAQR7, HMGN2,
SFN, TENT5B, CHMP1AP1, LINC01778, TINAGL1, ENSG00000229167, MARCKSL1, PHC2, ENSG00000233246, MYCL, COL9A2, SLC2A1, SLC2A1-DT, HYI, HYI-AS1, RNU5E-6P, LINC01144, PDE4B, Metazoa_SRP, LINC01781, TTLL7, SAMD13, LMO4, GFI1, MTF2,
RWDD3, RWDD3-DT, AL356488.2, SCARNA2, RBM15, RBM15-AS1, BCL2L15, TRIM33, BOLA1, H2AC20, H2AC21, H2BC21, ARNT, S100A10, AL450992.1, RPS27, SSR2, LOC105371729, MIR9-1HG, CRABP2, TAGLN2, NOS1AP, POGK, RPS17P6, GORAB,
GORAB-AS1, ENSG00000227177, Z97198.1, GLUL, IVNS1ABP, GS1-204I12.4, PPP1R12B, ELK4, SLC45A3, RUMY1, SRGAP2, IKBKE, CD55, ENSG00000203706, SLC30A1, LINC02817, MIA3, ENAH, ENSG00000289602, LOC102723834, LIN9, GUK1, RNA5SP18, LINC01132, ENSG00000289377,
ENSG00000224727, GDI2, AL596094.1, ENSG00000289920, SUV39H2, ENSG00000272853, AL358780.1, BAMBI, KIF5B, Y_RNA, PARD3, ENSG00000226386, ZNF33A, BMS1, ASAH2B, AL589794.2, DKK1, PRKG1-AS1, ZWINT, LOC124902546, TACR2, PALD1, AC073176.2, ADK, AP3M1,
VDAC2, ZNF503, ZNF503-AS2, AC010997.3, ZMIZ1-AS1, CCSER2, GRID1, ENSG00000271880, ENSG00000272734, AL136982.7, PANK1, PANK1-AS1, SORBS1, SLC25A28, ENSG00000260475, ABCC2, DNMBP, SCD, ENSG00000231188, CUEDC2, ACTR1A, TRIM8, NT5C2, ITPRIP, TCF7L2,
C10orf88, CHST15, FAM53B, BET1L, RIC8A, IFITM1, PHLDA2, NAP1L4, LINC02683, NAV2, ENSG00000270607, LARGE2, MDK, CSTPP1, RN7SKP192, MRPL16, LRRC10B, MIR4488, NXF1, SLC3A2, PRDX5, TRMT112, TALAM1, NPAS4, CCND1,
PAAF1, COA4, ENSG00000254699, ENSG00000245552, CCDC82, JRKL, YAP1, TMEM123, TMEM123-DT, MMP20-AS1, ALG9, H2AX, C2CD2L, MIRLET7A2, FOXM1, RHNO1, TEAD4, ENSG00000250770, COPS7A, ENSG00000288814, PTMS, EMG1, PHB2, ENSG00000290146, KLRC3,
KLRC2, ENSG00000255641, ETV6, EMP1, LOC105369668, EPS8, PLEKHA5, DENND5B, RESF1, ENSG00000255760, YAF2, PPHLN1, PRICKLE1, SLC38A2, SLC38A2-AS1, ATF1, RNU6-1273P, SMAGP, NR4A1, KRT8, AAAS, HOXC5, MIR615, TMT1B, MBD6,
DDIT3, LRIG3, LRIG3-DT, LINC02454, LOC105369187, TSPAN8, LGR5, AC011601.1, LINC02882, AC010201.1, ENSG00000139323, GALNT4, POC1B-GALNT4, ENSG00000270344, SOCS2, SOCS2-AS1, AMDHD1, CCDC38, LINC02453, TXNRD1-AS1, FAM222A, BCL7A, FRY, ENSG00000237637, ENSG00000230731,
ENSG00000289852, SUCLA2, NUDT15, LMO7, LMO7-AS1, FARP1, ING1, UPF3A, PARP2, AL355075.4, RPPH1, ENSG00000256221, DHRS4L2, DHRS4L1, TINF2, ENSG00000289979, ENSG00000258474, PSMA6, FKBP3, AL365295.2, AL163953.1, SGPP1, ENSG00000258623, LOC107984709, LINC02288,
CEP128, ZNF839, MIR203A, MIR203B, JAG2, CRIP2, MKRN3, KLF13, ZNF106, SPPL2A, TMOD3, MAPK6, MAPK6-DT, ARPP19, PYGO1, ENSG00000285805, MINDY2, MINDY2-DT, ENSG00000240163, VPS13C, ENSG00000259251, OAZ2, RBPMS2, CLPX, RNU5A-1,
RNU5B-1, SMAD6, SMAD3, ENSG00000259347, ANP32A, TLE3, UACA, THAP10, LRRC49, UBL7, UBL7-DT, ARID3B, UBE2Q2, CHD2, MIR3175, NR2F2, CHSY1, UBE2I, AC120498.9, JPT2, MSRB1, RNPS1, ENSG00000260778, CREBBP, AC010333.3,
CPPED1, ENSG00000280265, TMC5, USP31, RABEP2, ZNF688, AC002310.2, KRABD5, SIAH1, N4BP1, ENSG00000289119, NKD1, TRADD, FBXL8, MTSS2, IST1, LINC01572, ENSG00000279591, ZFHX3, SLC7A5, MC1R, PRPF8, AC130343.2, MNT, SLC2A4,
ZBTB4, ENSG00000181222, UBB, MPRIP, AC104024.4, ALDH3A2, TRAF4, AC010761.2, DHRS13, CDK5R1, TMEM98, RFFL, PEX12, MED1, NR1D1, LOC105371773, KRTAP2-3, KRTAP2-5P, KRTAP4-9, ENSG00000248807, NKIRAS2, DNAJC7, CAVIN1, RPL27, ETV4,
DUSP3, PYY, NAGS, WNT3, MIR10A, PHOSPHO1, FLJ40194, MSI2, VEZF1, ENSG00000280233, SRSF1, ENSG00000266086, ENSG00000279069, SUPT4H1, RNF43, ENSG00000285897, PRR11, SKA2, RNU6-450P, MED13, ENSG00000289293, TLK2, SNORD104, SNHG25, SNORA50C,
ENSG00000281311, DDX5, CEP95, SMURF2, AXIN2, PRKAR1A, ENSG00000227036, SLC16A5, JMJD6, METTL23, C1QTNF1-AS1, AC110285.5, ENSG00000279692, SLC25A10, NOTUM, AC129510.2, SLC16A3, CSNK1D, ENSG00000287737, NARF, NARF-AS2, METRNL, TGIF1, ENSG00000177337, ENSG00000262001,
RAB12, CTIF, ZNF532, BCL2, LINC01910, PTGR3, MIDN, ENSG00000288704, CIRBP, MBD3, TCF3, AC005256.1, TLE6, TJP3, DPP9, MIR7-3HG, MIR7-3, ENSG00000284490, CD320, RAVER1, AC114271.1, ZNF823, ZNF441, ZNF799, ENSG00000268744,
ZNF443, ENSG00000268870, TNPO2, PRDX2, THSD8, TPM4, MYO9B, HAUS8, TMEM161A, ZNF567, ENSG00000225975, TSLIG3C, AKT2, HNRNPUL1, TGFB1, TMEM91, ERF, ENSG00000268643, NKPD1, VASP, ENSG00000279407, ODAD1, ENSG00000267335, CGB1, SNRNP70,
KLK6, ID2, MBOAT2, ENSG00000290023, ASAP2, KLF11, ROCK2, LPIN1, CIMIP2C, EIF2B4, SNX17, NRBP1, BIRC6, LTBP1, PRKD3, PRKD3-DT, CYP1B1, CYP1B1-AS1, EPAS1, EPCAM, LOC105369165, CCDC88A, LOC105369167, PCBP1, PCBP1-AS1,
RTKN, ENSG00000203363, ATOH8, LIMS1, GCC2-AS1, CKAP2L, TMEM37, RNU4ATAC, ENSG00000265451, BIN1, ARHGEF4, ARHGEF4-AS1, ACVR1C, BAZ2B, BAZ2B-AS1, SP5, LINC01124, DYNC1I2, ATF2, MIR933, AC096649.1, NFE2L2, AC079305.1, UBE2E3, ENSG00000236153,
AC068196.1, GULP1, MFSD6, MYO1B, MYO1B-AS1, HECW2-AS1, BCS1L, ZNF142, DGKD, AC013726.1, COPS8, COPS8-DT, AC124861.1, GPC1, MAB21L4, PPP1R7, PASK, ING5, ZCCHC3, NOP56, MIR1292, PANK2, ENSG00000229539, FERMT1, TMX4,
ENSG00000229766, SNX5, MGME1, MIR3193, XKR7, MAPRE1, TP53INP2, ENSG00000279253, SPAG4, PLCG1, PLCG1-AS1, PFDN4, NELFCD, ENSG00000285091, ENSG00000223669, SOX18, ENSG00000226580, RUNX1-AS1, PRDM15, ENSG00000289546, COL18A1, YDJC, YPEL1, ZNRF3, ZNRF3-AS1,
RTCB, Z82244.2, AL022313.2, LOC124905119, PHF5A, ACO2, SREBF2, PACSIN2, NUP50, NUP50-DT, ENSG00000197182, TTC38, TBC1D22A, HRH1, VGLL4, ANKRD28, RPL15, NKIRAS1, CLASP2, ENSG00000288703, LRRC2, SMARCC1, LINC03143, HYAL3, NAA80,
ENSG00000285635, CPOX, ENSG00000184220, NECTIN3, ENSG00000242242, NECTIN2P1, ARHGAP31, ITGB5, PLXNA1, AMOTL2, FAIM, ZBTB38, ATR, GOLIM4, AC069243.1, LAMP3, ENSG00000234076, LOC124909475, WDR1, ENSG00000289865, CLNK, LOC124900179, RELL1, SRD5A3, ENSG00000288695,
TMEM165, SRD5A3-AS1, CLOCK, PAICS, RAP1GDS1, ENSG00000289532, ENSG00000243280, ARLN, NDNF, ENSG00000250344, LOC101927259, TBC1D9, ENSG00000273472, ENSG00000273621, ARHGAP10, SH3D19, TRIM2, ENSG00000287226, PPID, TMA16, TMEM192, PALLD, CDKN2AIP, ANKRD33B, NUP155,
ENSG00000248216, ENSG00000286048, ANKRD55-AS1, ZSWIM6, ENSG00000288936, KIF2A, ENSG00000288643, MAST4, ENSG00000229666, HEXB, F2RL1, ENSG00000289924, NR2F1, SNCAIP-AS3, CSNK1G3, ENSG00000288766, SLC12A2, SLC12A2-DT, FNIP1, ENSG00000273217, ENSG00000279584, SHROOM1, HSPA4, AC113410.4, TCF7,
AC008667.1, NR3C1, CSNK1A1, ENSG00000241907, CNOT8, FAXDC2, FGF18, LINC01411, ENSG00000251670, MIR4634, RNF44, GPRIN1, HNRNPAB, ENSG00000289390, HNRNPH1, MAML1, SERPINB1, ENSG00000230438, SMIM13, EDN1, LINC01108, KIF13A, E2F3, ENSG00000290009, ZSCAN9,
LINC01623, PSORS1C1, APOM, BAG6, ENSG00000225914, BRD2, AL645941.3, SMIM29, SMIM29-AS1, SNRPC, CLPSL2, PIM1, ZFAND3, ZFAND3-DT, CCND3, TAF8, SCIRT, CDC5L, ELOVL5, LINC01564, ZNF451, ENSG00000290002, ENSG00000279659, SH3BGRL2, SNX14,
SYNCRIP, ENSG00000271793, ZNF292, LOC124901355, MAP3K7, GRIK2, MICAL1, ENSG00000219784, PKIB, LOC124901391, HINT3, PTPRK, ENSG00000289190, LAMA2, RNU4-18P, LOC124900217, ENSG00000236591, TAB2, TIAM2, LOC115308161, TMEM181, AL627422.2, CEP43, Z94721.1, ENSG00000272980,
Z94721.3, BX322234.2, TTYH3, TNRC18, ENSG00000290091, LINC02983, ACTB, ENSG00000244167, LOC105375170, SP8, SNHG26, IGF2BP3, ENSG00000253552, HOXA9, FKBP14, RP9P, CDK13, ENSG00000259826, POLM, EGFR, FZD9, GTF2IRD1, ANKIB1, KRIT1, ENSG00000285953,
ENSG00000289027, CDK6, CDK6-AS1, ENSG00000278388, ZNF394, ZKSCAN5, ENSG00000242154, NAMPT, NAMPT-AS1, LINC02577, IFRD1, LOC128031837, ENSG00000288640, TES, ENSG00000279086, NRF1, AC078846.1, LOC105375501, ENSG00000290319, EZH2, ENSG00000286171, AC073140.2, PDIA4, REPIN1, ZNF775,
CDK5, SLC4A2, ENSG00000241456, LOC389602, AC018398.1, CTSB, PSD3, LOC105379321, DOCK5, ENSG00000287185, DUSP4, TTI2, SNORD13, AC124067.4, ZNF703, BRF2, TACC1, IKBKB, IKBKB-DT, SNAI2, ENSG00000288761, GGH, ZBTB10, CHMP4C, AC084346.1,
ENSG00000250684, AZIN1, ENSG00000253320, ENSG00000289653, CTHRC1, SYBU, MED30, TMEM65, RN7SL329P, PCAT2, CCAT2, AC083843.2, ENSG00000289405, MAFA, EEF1D, TIGD5, SACK1H, IQANK1, MIR4664, PUM3, ENSG00000289552, PLGRKT, LURAP1L-AS1, LOC124900282, CDKN2A,
CDKN2B-AS1, AL449423.1, APTX, CCDC107, RMRP, HRCT1, ENSG00000289159, ABHD17B, PCSK5, GNAQ, HNRNPK, SECISBP2, ZNF367, CDC14B, KLF4, TNC, ENSG00000236643, PTGES, AIF1L, RXRA, MIR4669, CAMSAP1, ENSG00000238058, SNHG7, NRARP,
MID1, XK, MAOB, ENSG00000236751, UXT, UXT-AS1, MAGED2, PJA1, RN7SL648P, DIAPH2, DIAPH2-AS1, ZCCHC12, LINC02243, ABCD1

Transcription factor: TCF7L1 (transcription factor 7 like 1)
